# abnormal medial ganglionic eminence morphology

Organism: Mus musculus
Source: Mouse Genome Informatics, Mammalian Phenotype annotations of single-gene genotypes

any structural anomaly of a distinct elevation of a transient proliferating cell mass of the fetal subventricular zone; this mass contributes most of its cells to the neocortex; however, hippocampal neurons, thalamus, septum and olfactory bulb neurons are also partly derived from the MGE

Genes whose perturbation gives this phenotype (6):
- Hhex (hematopoietically expressed homeobox): Hhex<tm1Rbe>/Hhex<tm1Rbe> PMID:10804184
- Id4 (inhibitor of DNA binding 4): Id4<tm1Fsky>/Id4<tm1Fsky> PMID:15882580
- Ift88 (intraflagellar transport 88): Ift88<cbbs>/Ift88<tm1.1Bky> PMID:19036983
- Nosip (nitric oxide synthase interacting protein): Nosip<Gt(OST138992)Lex>/Nosip<Gt(OST138992)Lex> PMID:25546391
- Prdm15 (PR domain containing 15): Prdm15<tm1a(EUCOMM)Wtsi>/Prdm15<tm1a(EUCOMM)Wtsi> PMID:31950080
- Wdfy3 (WD repeat and FYVE domain containing 3): Wdfy3<disc>/Wdfy3<disc> PMID:25198012

Identifier: MP:0004276
Synonyms: abnormal MGE
Parent terms: is a abnormal embryonic/fetal subventricular zone morphology
